microRNA set: miRNA processing (GO:0035196)
Species: Rattus norvegicus
Database: miEAA, GO Annotations indirect mature

microRNAs (1):
- rno-miR-134-5p
